Muenke syndrome
Rattus norvegicus, Rat Genome Database disease ontology annotations

A craniosyntosis characterized by autosomal dominant inheritance, uni- or bicoronal synostosis, macrocephaly, midfacial hypoplasia, and developmental delay that has material basis in a pro250 to agr (P250R) heterozygous mutation in the FGFR3 gene on chromosome 4p16.3.

Identifier: DOID:0060703
Synonyms: FGFR3-associated coronal synostosis; FGFR3-related craniosynostosis; MNKES; Muenke nonsyndromic coronal craniosynostosis; syndrome of coronal craniosynostosis
Parent terms: is a autosomal dominant disease; is a syndrome; is a craniosynostosis
Evidence codes: ISO sequence orthology; ISS sequence or structural similarity

Genes annotated directly (1):
- Fgfr3 (fibroblast growth factor receptor 3): ISO from CTD; ISO from OMIM; ISO from ClinVar PMID:10; 1 more
